BHLHE40
Homo sapiens, miEAA, NPInter mature

microRNAs (119):
- hsa-miR-103a-2-5p
- hsa-miR-106b-3p
- hsa-miR-107
- hsa-miR-1178-3p
- hsa-miR-1179
- hsa-miR-1183
- hsa-miR-1208
- hsa-miR-1228-3p
- hsa-miR-1229-3p
- hsa-miR-1236-3p
- hsa-miR-1257
- hsa-miR-126-3p
- hsa-miR-1264
- hsa-miR-1283
- hsa-miR-1284
- hsa-miR-1297
- hsa-miR-138-1-3p
- hsa-miR-141-3p
- hsa-miR-146a-3p
- hsa-miR-147a
- hsa-miR-15b-3p
- hsa-miR-16-1-3p
- hsa-miR-16-2-3p
- hsa-miR-181a-3p
- hsa-miR-181b-5p
- hsa-miR-181c-3p
- hsa-miR-181d-5p
- hsa-miR-195-3p
- hsa-miR-200a-3p
- hsa-miR-2115-3p
- hsa-miR-2116-3p
- hsa-miR-2117
- hsa-miR-218-1-3p
- hsa-miR-22-3p
- hsa-miR-23b-3p
- hsa-miR-26a-1-3p
- hsa-miR-26a-2-3p
- hsa-miR-26b-3p
- hsa-miR-300
- hsa-miR-302c-3p
- hsa-miR-302f
- hsa-miR-30a-3p
- hsa-miR-30b-3p
- hsa-miR-30c-1-3p
- hsa-miR-30d-3p
- hsa-miR-30e-3p
- hsa-miR-3129-5p
- hsa-miR-3133
- hsa-miR-3143
- hsa-miR-3145-3p
- hsa-miR-3163
- hsa-miR-320a-3p
- hsa-miR-320b
- hsa-miR-320c
- hsa-miR-320d
- hsa-miR-329-3p
- hsa-miR-34b-3p
- hsa-miR-34c-3p
- hsa-miR-362-3p
- hsa-miR-374a-3p
- hsa-miR-376a-3p
- hsa-miR-376b-3p
- hsa-miR-376c-3p
- hsa-miR-381-3p
- hsa-miR-384
- hsa-miR-4262
- hsa-miR-4275
- hsa-miR-4282
- hsa-miR-4287
- hsa-miR-4293
- hsa-miR-4310
- hsa-miR-4318
- hsa-miR-4330
- hsa-miR-4465
- hsa-miR-452-3p
- hsa-miR-454-3p
- hsa-miR-466
- hsa-miR-486-3p
- hsa-miR-490-3p
- hsa-miR-494-3p
- hsa-miR-496
- hsa-miR-497-3p
- hsa-miR-517-5p
- hsa-miR-520d-3p
- hsa-miR-524-3p
- hsa-miR-543
- hsa-miR-548a-5p
- hsa-miR-548b-3p
- hsa-miR-548c-3p
- hsa-miR-548d-3p
- hsa-miR-548h-5p
- hsa-miR-548i
- hsa-miR-548j-5p
- hsa-miR-548l
- hsa-miR-548w
- hsa-miR-549a-3p
- hsa-miR-551b-3p
- hsa-miR-559
- hsa-miR-570-3p
- hsa-miR-577
- hsa-miR-579-3p
- hsa-miR-582-3p
- hsa-miR-590-3p
- hsa-miR-606
- hsa-miR-629-3p
- hsa-miR-630
- hsa-miR-655-3p
- hsa-miR-659-3p
- hsa-miR-664a-3p
- hsa-miR-7-1-3p
- hsa-miR-7-2-3p
- hsa-miR-764
- hsa-miR-766-3p
- hsa-miR-873-5p
- hsa-miR-877-3p
- hsa-miR-892a
- hsa-miR-941
- hsa-miR-942-5p
- hsa-miR-944
